1-Acyl-sn-glycero-3-phosphoethanolamine
Homo sapiens, Harmonizome dataset MW Enzyme Metabolite Associations

Link: https://www.kegg.jp/entry/C04438
Set type: metabolite
Association: protein-metabolite associations from low-throughput or high-throughput metabolomics studies
Measurement: association by data aggregation

Genes (22):
- JMJD7-PLA2G4B (JMJD7-PLA2G4B readthrough)
- LPCAT3 (lysophosphatidylcholine acyltransferase 3)
- LYPLA1 (lysophospholipase 1)
- MBOAT1 (membrane bound glycerophospholipid O-acyltransferase 1)
- MBOAT2 (membrane bound glycerophospholipid O-acyltransferase 2)
- PLA2G10 (phospholipase A2 group X)
- PLA2G1B (phospholipase A2 group IB)
- PLA2G2A (phospholipase A2 group IIA)
- PLA2G2D (phospholipase A2 group IID)
- PLA2G2E (phospholipase A2 group IIE)
- PLA2G2F (phospholipase A2 group IIF)
- PLA2G3 (phospholipase A2 group III)
- PLA2G4A (phospholipase A2 group IVA)
- PLA2G4B (phospholipase A2 group IVB)
- PLA2G4C (phospholipase A2 group IVC)
- PLA2G4D (phospholipase A2 group IVD)
- PLA2G4E (phospholipase A2 group IVE)
- PLA2G4F (phospholipase A2 group IVF)
- PLA2G5 (phospholipase A2 group V)
- PLA2G6 (phospholipase A2 group VI)
- PLAAT3 (phospholipase A and acyltransferase 3)
- PLB1 (phospholipase B1)
